glycogen storage disease Ib
Caenorhabditis elegans, Alliance of Genome Resources disease annotations

A glycogen storage disease I that has material basis in homozygous or compound heterozygous mutation in the G6PT1 gene (SLC37A4), which encodes glucose-6-phosphate translocase, on chromosome 11q23.

Identifier: DOID:0081330
Synonyms: glucose-6-phosphate transport defect; glycogen storage disease type IB; GSD1B; GSD Ib
Parent terms: is a autosomal recessive disease; is a glycogen storage disease I
Evidence codes: IEA electronic annotation

Associated genes (2):
- C42C1.19 (MFS domain-containing protein;Major facilitator superfamily (MFS) profile domain-containing protein): implicated via orthology, IEA based on SLC37A4 (Hsa), Slc37a4 (Mmu)
- F47B8.10 (Major facilitator superfamily (MFS) profile domain-containing protein): implicated via orthology, IEA based on SLC37A4 (Hsa), Slc37a4 (Mmu)
